Organism: Bos taurus
Source: Gene Ontology annotations
Aspect: molecular function
Evidence codes: IBA biological aspect of ancestor; IEA electronic annotation; ISS sequence or structural similarity

Genes annotated directly (6):
- CD36 (CD36 molecule (CD36 blood group)): enables, IBA
- COLEC12 (collectin subfamily member 12): enables, ISS; IBA
- LOC518526 (CD36 molecule (thrombospondin receptor)): enables, IBA
- SCARB1 (scavenger receptor class B member 1): enables, IBA; IEA
- SCARF1 (scavenger receptor class F member 1): enables, IBA; IEA
- STAB2 (stabilin 2): enables, IBA; IEA

Genes annotated directly: enables, IEA (5):
THBS1, STAB1, LDLR, SORL1, C7H19orf67

GO term: low-density lipoprotein particle binding
Binding to a low-density lipoprotein particle, a lipoprotein particle that is rich in cholesterol esters and low in triglycerides, is typically composed of APOB100 and APOE, and has a density of 1.02-1.06 g/ml and a diameter of between 20-25 nm.
Identifier: GO:0030169
Synonyms: LDL binding
Parent terms: is a lipoprotein particle binding
